# MicroRNA MIR664 family (MIR664)

Organism: Homo sapiens
Source: HGNC gene groups

References: PMID:19763159, PMID:26287415.

Members (2):
- MIR664A (microRNA 664a)
- MIR664B (microRNA 664b)

Identifier: HGNC group 1809
Parent terms: subgroup of MicroRNAs (MIR)
